Organism: Homo sapiens
Source: ChEA3 tissue library, prostate
Content: genes co-expressed with the factor in samples of this tissue

Co-expressed genes (300):
CPLANE2, PARS2, RP11-58A11.2, FTH1P1, RP11-490K7.4, ZNF691, WNT4, TEX38, RP4-740C4.5, CFAP276, RP11-767N6.2, ATXN7L2, FOXO6, PPM1J, FAAHP1, C1QTNF12, SPAG17, ADORA3, ZMYND12, ANKRD65, BEST4, ELOCP19, RPS15AP10, SYT6, TEKT2,
SMIM1, CIROZ, GPATCH3, GFI1, CCDC17, TAFA3, FAM167B, KIF17, DMBX1, TSSK3, AUNIP, ANO7L1, ANKRD13C-DT, DYNLT4, CALML6, KCNA3, CCDC163, TFAP2E, TNNI3K, TLCD4-RWDD3, KTI12, MMEL1, AKR7A3, GPR61, BMP8A,
RSPO1, SPATA1, RAB42, ZSCAN20, CORT, CYB561D1, PLPPR4, DISP3, DIRAS3, TMIGD3, RHCE, ARMH1, CFAP57, OSCP1, SLC45A1, OXCT2, RP5-1052I5.2, KCNA2, AMIGO1, CCDC24, ZFP69, SLC66A1, ZFP69B, EXTL1, AKR7L,
NPPA, ST6GALNAC3, ZNF683, CD101, HCRTR1, EVA1B, FAM229A, KANK4, RP4-635E18.9, GIPC2, HES5, PLA2G5, DIO1, IL23R, EPHX4, SLC35E2A, TAL1, MED18, SLC30A2, C1orf50, GPX7, EFCAB7, MUTYH, SVBP, KDF1,
DCDC2B, FAM110D, TOE1, AGMAT, COL24A1, MDS2, TNFRSF8, CHD5, UBL4B, RBP7, GPR3, ST3GAL3, LURAP1, EXO5, MECR, RHBG, RP11-244H3.4, PERM1, C1orf216, ERICH3, MCOLN2, DDX11L9, SCNN1D, SLC25A34, AC008759.1,
BEND5, TEX46, RP11-486B10.4, GABRD, CTRC, ATG4C, TBX15, ZBTB48, ZBTB17, IAPP, PIGV, TAS1R3, GJA9, CENPS-CORT, BCL2L15, RP11-345P4.6, HMGCL, IQCC, PANK4, WRAP73, XKR8, PPIEL, MIIP, TMEM61, RNF220,
CYP4Z1, C1orf159, PRDM16, MASP2, MYCL, TMEM39B, TRIM45, IFNLR1, PLA2G2D, PTPN22, IL12RB2, BMP8B, PLEKHN1, ZSWIM5, ZNF485, FNDC5, UBXN10, CD164L2, SMIM12, RP5-864K19.6, BDKRB1, PEX14, SLC5A9, RP11-570L14.1, TRIM62,
MKNK1, TMEM53, GJA4, UBE2FP3, CSMD2, CA6, MORN1, HTR1D, NPHP4, IL22RA1, AP4B1, SLC1A7, CTNNBIP1, PHF13, CC2D1B, NECAP2, ALX3, ADPRS, ZNF593, MUL1, FPGT-TNNI3K, E2F2, SYPL2, PAFAH2, HPDL,
LCK, CLCNKA, CASP9, CNKSR1, CZIB, DCLRE1B, CD58, FCN3, FRRS1, IGSF21, THAP3, PODNL1, TRNAU1AP, AK5, C1orf210, S1PR1, C1orf174, DRAM2, SNIP1, SHISAL2A, FAM43B, CCDC28B, TMEM240, SLC2A7, NCMAP,
GRIK3, TMEM234, SLC22A15, CASS4, ADGRB2, C1orf162, RHBDL2, ZNF215, KYAT3, RP5-1056L3.3, ABCA4, HPCA, FHL3, DFFB, PPIH, CFL1P6, TNFRSF18, PRKCZ, AC090154.1, LSM10, FPGT, RWDD3, PSRC1, KCNAB2, TMEM222,
TNFRSF4, LLNLF-173C4.2, AKR7A2, TRIT1, MTMR9LP, NFYC, ST7L, ZYG11A, CFAP299, HENMT1, EPHA8, GLIS1, C1orf52, SPATA21, VTCN1, MMP23B, GMEB1, CD2, LDLRAP1, ZNF684, HES4, ZNF362, PDIK1L, PEF1, SLC24A2,
PITHD1, CFAP144, IFT25, UBIAD1, RP11-426L16.10, SLC6A17, PYHIN1, MOB3C, ERI3, GPN2, PGAM1P11, RP5-994D16.12, TRMT13, TRAPPC3, CPLX4, SPOCD1, SYDE2, MAP3K6, RER1, MFAP2, DNAI3, RP11-446E24.4, CEP85, YIPF1, CIMAP3

Transcription factor: TP73 (tumor protein p73)
